GDP-L-fucose biosynthetic process
Gallus gallus, Gene Ontology annotations

The chemical reactions and pathways resulting in the formation of GDP-L-fucose, a substance composed of L-fucose in glycosidic linkage with guanosine diphosphate.

Identifier: GO:0042350
Synonyms: GDP-L-fucose anabolism; GDP-L-fucose biosynthesis; GDP-L-fucose formation; GDP-L-fucose synthesis
Parent terms: is a nucleotide-sugar biosynthetic process; is a GDP-L-fucose metabolic process
Child terms with annotated genes: 'de novo' GDP-L-fucose biosynthetic process (2); GDP-L-fucose salvage (3)
Aspect: biological process
Evidence codes: IEA electronic annotation

Genes annotated directly (3):
- GFUS (GDP-L-fucose synthase): involved in, IEA
- GMDS (GDP-mannose 4,6-dehydratase): involved in, IEA
- FPGT (fucose-1-phosphate guanylyltransferase): involved in, IEA

Further genes annotated to more specific terms (2):
- FUK (fucokinase)
- SLC35C1 (solute carrier family 35 member C1)
